# determination of digestive tract left/right asymmetry (GO:0071907)

Organism: Homo sapiens
Source: miEAA, GO Annotations indirect mature

microRNAs (29):
hsa-miR-1208, hsa-miR-124-3p, hsa-miR-133a-3p, hsa-miR-133b, hsa-miR-155-5p, hsa-miR-16-5p, hsa-miR-193b-3p, hsa-miR-19a-5p, hsa-miR-19b-1-5p, hsa-miR-19b-2-5p, hsa-miR-26b-5p, hsa-miR-335-3p, hsa-miR-335-5p, hsa-miR-3680-3p, hsa-miR-421, hsa-miR-450b-5p, hsa-miR-452-5p, hsa-miR-4676-3p, hsa-miR-4709-5p, hsa-miR-4742-3p, hsa-miR-484, hsa-miR-507, hsa-miR-557, hsa-miR-5587-5p, hsa-miR-615-3p,
hsa-miR-6740-5p, hsa-miR-758-3p, hsa-miR-8064, hsa-miR-892c-3p
